dysgammaglobulinemia
Homo sapiens, Harmonizome dataset GWASdb SNP-Disease Associations

A selective immunoglobulin deficiency disease that is caused by a reduction in some types of gamma globulins. (Human Disease Ontology, DOID_11702)

Link: http://jjwanglab.org/gwasdb/gwasdb2/gwasdb2/go_trait/DOID:11702
Set type: disease
Association: gene-disease associations by manual GWAS curation
Measurement: genetic association by data aggregation from genome-wide association and other genetic association studies

Genes (179):
HLA-DQA1, FCER1A, IL13, TNFRSF13B, STAT6, ACKR1, IFIH1, RAD50, IL4R, CLEC16A, LINC00299, TNFSF13, HLA-A, LRP1, HLA-DPA1, ZBTB39, WWP2, LPP, DGKZ, UBE2R2, COL26A1, SUCLG2, CARINH, FAS, SIK2,
UBAP2, HLA-H, POLR1HASP, HLA-DPB1, SLC19A4P, HLA-J, HDAC4, CASR, NRCAM, HSF2BP, HLA-DQB1, MSI2, TBC1D1, FOXP1, DOT1L, MICA, TBC1D31, PCDH15, CD86, CARD14, MAK, TRIM26, IL40, LRP1B, LAMC3,
NRP1, PPP2R2B, PPP2R1B, CDH11, FMN2, GABRR2, CSTA, RFC3, LOC440600, MTCL1, ITGB2, SHROOM3, CNTN4, MYH13, MAP2, EDAR, FAM162A, FAXC, ECT2L, IRF8, HCG9, TMPRSS7, DRD2, CDK6, TIMMDC1,
CNTNAP2, CD80, C15orf40, GSK3B, LVRN, KCNIP1, OR10J1, RELN, ASTL, AAA1, ST6GALNAC3, GDE1, RORA, ETV5, PARP9, PTPDC1, CFTR, KIF26B, RAC2, ADGRB1, PTPRG, AHI1, P2RX7, ARHGAP31, TRIM31,
SRL, PLCB1, SETBP1, CADM3, CELF1, DOCK2, FGGY, GRM5, SORCS2, MAP6D1, OSBPL10, ZNF622, KPNA1, UBE2Q1, ABCG1, MTARC1, TK1, RYR3, PDE4D, LRP6, MYO18B, FOXN3, CSMD1, DACH2, RAB11FIP4,
ZNF185, PHACTR2, CAMKMT, DNMBP, ARHGAP30, GLIS3, RHBG, CD46, FAM167A, CCDC50, COPS9, GUCD1, C1orf87, CNTN6, RELL1, NCAM1, ARHGAP21, DCUN1D1, PDE1A, CDC50CP, GREM2, CHD6, LOC646736, GXYLT1, ELL,
NUB1, TACR1, RSU1, SULF2, TPRG1, MAGI2, TECR, DYSF, SORBS2, NKAIN2, APCDD1L, FBLN1, CHODL, TULP4, MRPL53, CLHC1, MOGS, B3GLCT, PCLO, RRP1B, NALCN, MYO5C, KCTD14, LPCAT1, CDH23,
RAD51B, IYD, MUC22, BTBD8
